Organism: Mus musculus
Source: miEAA, miRBase Seed family mature

microRNAs (1):
mmu-miR-6362

microRNA set: UGGGCAU
